pyuria
Mus musculus, Mouse Genome Informatics, Mammalian Phenotype annotations of single-gene genotypes

presence of pus in the urine when voided; a sign of inflammation often related to urinary tract infection

Identifier: MP:0011420
Parent terms: is a abnormal urine homeostasis

Genes whose perturbation gives this phenotype (1):
- Scarf1 (scavenger receptor class F, member 1): Scarf1<tm1Tkms>/Scarf1<tm1Tkms> PMID:23892722
